Organism: Homo sapiens
Source: miEAA, miRPathDB GO Biological process mature

microRNAs (1):
hsa-miR-18a-5p

microRNA set: TNFSF11-mediated signaling pathway
